Organism: Homo sapiens
Source: Harmonizome dataset HMDB Metabolites of Enzymes
Set type: metabolite
Association: protein-metabolite associations by manual literature curation
Measurement: association by literature curation

Genes (39):
PIGH, PIGM, PIGY, PIGT, CD1B, PIGW, NPC2, GBA2, PIGS, PLEKHA8, PIGB, PIGA, PIGF, LBP, CD1D, PIGX, PIGP, PIGO, GLTP, PIGL, B3GALT5, CPTP, PIGU, PIGQ, PLEKHA8P1,
PIGN, CD1A, PIGK, PIGG, GBGT1, PIGV, GPAA1, CD1E, CD1C, B3GNT5, GM2A, GLTPD2, PIGC, PIGZ

Set: Ganglioside GD2 (d18:0/14:0)
Link: http://www.hmdb.ca/metabolites/HMDB11838
